# gel phase of basement membrane

Organism: Danio rerio
Source: Gene Ontology annotations
Aspect: cellular component
Evidence codes: IEA electronic annotation

Gel formed of proteglycans filling the basement membrane ECM space.

Genes annotated directly (2):
- hspg2 (heparan sulfate proteoglycan 2): located in, IEA
- agrn (agrin): located in, IEA

Identifier: GO:0140148
Parent terms: is a external encapsulating structure; part of basement membrane
